Organism: Homo sapiens
Source: Harmonizome dataset GO Molecular Function Annotations
Set type: molecular function
Association: gene-molecular function associations from curated gene annotations
Measurement: association by literature curation

Genes (55):
AHSG ARRB1 AVP BIRC2 BIRC3 BIRC5 BIRC6 BIRC7 BIRC8 CARD16 CARD17P CARD18 CAST CD27 CST1 CST11 CST2 CST3 CST4 CST5 CST6 CST7 CST8 CST9 CST9L
CSTA CSTB CSTL1 DPEP1 FETUB GAS6 HRG KNG1 LCN1 LEF1 MT3 NAIP NLRC4 NOL3 PRDX3 PRDX5 PTTG1 RPS6KA1 RPS6KA3 SERPINB13 SERPINB3 SERPINB9 SNCA SPOCK1 TFAP2B
TNFAIP8 TNFSF14 VIL1 WFDC2 XIAP

Gene set: cysteine-type endopeptidase inhibitor activity
Stops, prevents or reduces the activity of a cysteine-type endopeptidase, any enzyme that hydrolyzes peptide bonds in polypeptides by a mechanism in which the sulfhydryl group of a cysteine residue at the active center acts as a nucleophile. (Gene Ontology, GO_0004869)
Link: http://amigo.geneontology.org/amigo/term/GO:0004869
